# Lymphoma_Willenbrock04_19genes

Organism: Homo sapiens
Source: GeneSigDB
Tissue: Lymphoma
Study organism: Human
Platform: affy_HG-Focus
Source paper: PMID 15152267, TableS71

Table S 7. The 19 genes most frequent in the top 30 LOOCV t-test of the training set from the 10 random samplings for prediction of outcome.

Genes (18):
- PTPN9 (protein tyrosine phosphatase non-receptor type 9)
- ZW10 (zw10 kinetochore protein)
- LILRA6 (leukocyte immunoglobulin like receptor A6)
- GPHRB (golgi pH regulator B)
- CNR2 (cannabinoid receptor 2)
- ZNF202 (zinc finger protein 202)
- APPBP2 (amyloid beta precursor protein binding protein 2)
- ATF1 (activating transcription factor 1)
- UBL4A (ubiquitin like 4A)
- MYB (MYB proto-oncogene, transcription factor)
- GGPS1 (geranylgeranyl diphosphate synthase 1)
- ZNF146 (zinc finger protein 146)
- HMGCL (3-hydroxy-3-methylglutaryl-CoA lyase)
- COG2 (component of oligomeric golgi complex 2)
- NCBP3 (nuclear cap binding subunit 3)
- FADD (Fas associated via death domain)
- TP53 (tumor protein p53)
- MRPS35 (mitochondrial ribosomal protein S35)
